GO term: rRNA (guanine-N1-)-methyltransferase activity
Species: Saccharomyces cerevisiae S288C
Database: Gene Ontology annotations
Description: Catalysis of the reaction: S-adenosyl-L-methionine + rRNA = S-adenosyl-L-homocysteine + rRNA containing N1-methylguanine.
Identifier: GO:0008989
Synonyms: ribosomal ribonucleate guanine 1-methyltransferase activity; S-adenosyl-L-methionine:rRNA (guanine-1-N-)-methyltransferase activity
Parent terms: is a N-methyltransferase activity; is a rRNA (guanine) methyltransferase activity
Aspect: molecular function
Evidence codes: IDA direct assay

Genes annotated directly (1):
- MRM1 (Mrm1p): enables, IDA PMID:8643404
